Organism: Arabidopsis thaliana
Source: Gene Ontology annotations
Aspect: cellular component
Evidence codes: IBA biological aspect of ancestor

Genes annotated directly (2):
- AT1G28260: part of, IBA
- SMG7: part of, IBA

Further genes annotated to more specific terms (1):
TERT

GO term: telomerase holoenzyme complex
Telomerase is a ribonucleoprotein enzyme complex, with a minimal catalytic core composed of a catalytic reverse transcriptase subunit and an RNA subunit that provides the template for telomeric DNA addition. In vivo, the holoenzyme complex often contains additional subunits.
Identifier: GO:0005697
Parent terms: is a nuclear protein-containing complex; is a catalytic complex; is a ribonucleoprotein complex
Child terms with annotated genes: telomerase catalytic core complex (1)
